# O-fucosylpeptide 3-beta-N-acetylglucosaminyltransferase activity

Organism: Rattus norvegicus
Source: Gene Ontology annotations
Aspect: molecular function
Evidence codes: IBA biological aspect of ancestor; IEA electronic annotation; ISO sequence orthology; ISS sequence or structural similarity

Catalysis of the transfer of a beta-D-GlcNAc residue from UDP-D-GlcNAc to the fucose residue of a fucosylated protein acceptor.

Genes annotated directly (3):
- Lfng (LFNG O-fucosylpeptide 3-beta-N-acetylglucosaminyltransferase): enables, IEA; ISS; IBA; ISO
- Rfng (RFNG O-fucosylpeptide 3-beta-N-acetylglucosaminyltransferase): enables, IEA; ISS; IBA; ISO
- Mfng (MFNG O-fucosylpeptide 3-beta-N-acetylglucosaminyltransferase): enables, IEA; IBA; ISO

Identifier: GO:0033829
Parent terms: is a acetylglucosaminyltransferase activity
